Factor: MBD4 (methyl-CpG binding domain 4, DNA glycosylase) (part 2 of 11)
Species: Homo sapiens
Database: GTRD 20.06
Method: at least one ChIP-seq meta-cluster of the factor in the promoter, -1000 to +100 bp from the transcription start site

Bound genes, continued:
ARHGAP45 LRRC36 WDR17 ZNF580 MOCS1 DNAJC4 ODAM ENSG00000224967 TGFBRAP1 ZNF622 DTX4 LOC124901507 RMI1 LOC101928450 DYNC2I1 ENSG00000261886 CDC27 PTPN13 SLC9A1 RPE SNRPF-DT AC022154.1 AL590133.1 AP001496.2 PLCH1
PEX1 MIR370 TPPP ENSG00000228407 ENSG00000254638 POLE4 ZCCHC9 COX6CP8 STBD1 JPH1 IFI44L PEX14 ENSG00000270242 RNU6-1238P AL109811.2 CAPN1 MIR1265 MIR550A3 MTIF2 RNU6-301P MIR7974 AL353052.2 CCDC90B LOC112267977 NMUR2
CETP SNORA36C MIR548F4 GAS2L3 GLTC1 AC107074.1 PPP2R5C GPR18 DAB2 HMGB3P28 ERRFI1 AL031733.2 RNU6-511P SEC22A ANAPC16 ATG16L1 ABHD12B HSPA2-AS1 NFE2L2 HEPHL1 NUDT11 ENSG00000204685 PUM3 MTMR11 SNORD42A
RPL22P18 ENSG00000248763 ZNF652-AS1 ZNF567 PDZD11 C12orf56 CDCA8 TES AC005863.1 MTMR10 LOC107985222 PRRT1 TADA2A ENSG00000253966 MAP3K8 MRPL20 AC018692.1 PPP2CB DUSP7 ZNF436-AS1 AC128687.2 MAP6 CGREF1 AVL9 ENSG00000254170
MIR4711 MIR6809 ENSG00000248569 SF3B2 GPC6 AL355537.1 ENSG00000182057 DEPDC7 ENSG00000257097 SEC13 WNK1 GLIPR1L2 POLD4 AC005722.4 GTF2IP1 CST1 FYCO1 NFIL3 MYOT CASP4LP SPIN4 LOC100419562 ENSG00000279533 ANXA2R-AS1 LINC02908
TMEM144 ENSG00000234629 MAPKBP1 TRAF1 SNORA78 PLXNB1 FGF11 ENSG00000235804 AC022211.3 FSD1L SYNC CR559946.1 ENSG00000242073 GABRA6 TAF1C MT-CYB KRTAP21-3 LOC100419928 HPRT1 AC108142.1 SLC22A1 HRNR SNORA1 KHDC1 RAB40A
PUS1 ENSG00000239351 CD300A COMMD6 SPTA1 ENSG00000253603 CYRIB NDUFV2 CYSTM1 LINC01350 ENSG00000273137 LINC01987 ZNF610 ENSG00000183514 SPATA6L MIR4690 TRBV21OR9-2 SLC2A13 ENSG00000229048 AC245088.2 RPL23AP34 AC007496.1 GTPBP8 ZNF497 ENSG00000251549
MRPL46 PPEF2 ZNF599 CEP89 ENSG00000244493 LMAN2 LINC02747 DGKZ NINJ2-AS1 EHBP1 RCC1L PIK3C2A SMIM33 ARHGEF15 ABCA17P LOC124900419 LOC124904695 ENSG00000183308 UBA52 RNASEH2A DUSP10 ENSG00000188365 SVBP AC027045.2 PPP1R1C
ZNF561-AS1 TRBJ2-1 ENSG00000254811 RPL7AP74 SLIT1-AS1 ADAMTSL4-AS2 U47924.2 ADAD2 ENSG00000217805 ETFRF1 KRABD5 HSD11B1 CLIC1 TIMM50 NPDC1 DRC1 MIS12 H2BC6 SACK1A ENSG00000231827 ENSG00000151611 ZDHHC22 ACSL1 PFKFB3-AS1 AL020997.2
KCTD16 LINC02703 BOLA3-DT ENSG00000249362 CDH7 MASTL CYTH1 AC037459.3 TECR GABBR2 AC010998.2 PGGHG AP001625.2 LOC124900300 LOC100419293 RPL13AP27 RNU7-45P RUFY3 AC004076.2 KLHL5 LINC00589 AL138689.1 ENSG00000233387 ENSG00000224727 RP1
RNU4-55P ENSG00000279397 RPS3AP46 CFAP54 CBLN2 LGALS4 ENSG00000204709 ENSG00000233349 NHERF1 GC AC087623.2 ENSG00000249846 STRIP1 TRIQK STAM MPHOSPH6 LCLAT1 ENSG00000278193 FOXO3 AP000777.2 BCORL1 AC055811.3 PPAT AL732314.6 MIR586
PTER EXOC5 FECH TMEM165 WASHC5 ENSG00000268438 MTERF4 CASKIN2 HOTAIRM1 RPL30 ENSG00000224565 RNU11-3P LNCHR1 B3GALT5-AS1 CCL1 ENSG00000253567 THYN1 AC008537.4 IL13 MFAP4 GRM4 SNX4 ENSG00000227755 AC104232.2 TNFRSF12A
CFAP47 RNU4-38P AP1S2 ENSG00000230160 FABP5 CYP1A1 TLN2 KDM5A RPL3P13 ENSG00000267652 ENSG00000234890 ENSG00000273106 SPMIP4 ENSG00000235790 AC005307.1 SDR42E1 GAP43 ATF7IP RNU6-1081P LINC02862 UNC119 AC087190.2 SELENOK TRBV12-1 CCDC28A
ENSG00000231236 ENSG00000280037 AC077690.1 KLHL32 BAP1 LINC00652 TTC23-AS1 HLA-DMA ENSG00000254308 KDR TDRKH-AS1 LINC02803 TMEM243 SPAAR NAALADL2-AS3 CNP PLCZ1 HSD17B10 SPSB3 AC091979.2 ARL5A TYW1 LFNG ENSG00000244300 LOC124906712
RNF145 ENSG00000242602 LOC124902819 AC135178.2 ZFAND4 ENSG00000250815 ENSG00000225336 MIR1205 AC009133.2 RN7SKP17 AC017083.1 ENSG00000250357 TSPAN19 ZNF841 OR2B3 H2BC13 SORT1 ARPC5L GIN1 ILRUN-AS1 YPEL5 OCLN ENSG00000231265 ZNF462 ENSG00000182912
PDE1A MIR548Z RNVU1-18 AL512662.1 AL360270.3 AC023301.1 AL163051.2 ENSG00000236172 AP000915.2 ENSG00000229254 OR2H1 LOC124900460 CEP170 ENSG00000253234 BTNL9 TTPA LEUTX ENSG00000279093 ENSG00000277524 ENSG00000252569 SGCB TBCD IGLV1-41 NACA3P VPS33B-DT
NBEAL1 NQO1 KCNJ4 C17orf114 MED23 GABPA DCAF13P1 KLK1 LDLRAP1 ALKBH1 ABCA12 ENSG00000237074 MOCS2 MAML3 CTBP1 PLBD2 ENSG00000232492 NDUFAF3 LOC105374655 ZDHHC1P1 CASP9 TMEM78 NPAS1 MYBPC2 RNU6-244P
ZCCHC17 TTC21A COQ8A AC013549.4 IFT74-AS1 ZC3H4 ENSG00000176222 HOXD10 AC003087.1 CALCOCO2 SLC49A3 ENSG00000204003 AP001486.2 CDH8 ENSG00000280091 LIPT2 CKAP2 APELA FAM86FP AP1G2 BIK CAB39L MLLT6 TMEM72-AS1 CALM2
SETD1A PCDHB9 ESPL1 RPL37P10 ZNF892 MIR5009 TMED10 LOC124902537 WDR27 RNU6-1333P SLITRK3 LOC104613533 RPL7AP80 RFC2 ENSG00000272269 AC013472.2 LRP2 ZNF724 GRID1-AS2 AC022929.2 LOC105373418 ENSG00000279439 SMARCD2 PDZRN4 WAC
ZNF280B KIRREL2 CCNB3P1 ENSG00000250703 MAPK8IP1 CCDC69 ENSG00000259164 ENSG00000270099 CLMB RELL2 Z82244.2 ENSG00000231516 PPIAP49 PDE7B FKTN NLGN1 ENSG00000253698 ZNF474-AS1 ALS2 IL1R2 COQ3 ENSG00000276828 OR5BS1 NME6 ENSG00000271002
AC004839.2 BIVM ZNF350 ENSG00000237758 AL136115.2 CXCL1 DSP-AS1 IFIT5 SCYL2 TUBB2B PRAMEF15 RPS27AP6 TENM3 CDC42 MBTD1 FXYD3 ANAPC13 YWHAH-AS1 OR2A7 MIR4494 UBE2A ENSG00000203761 KCTD10 LOC100421142 ENSG00000282827
AC079352.1 ENSG00000230212 CDKL4 LINC00616 FAM178B OR5M6P MIOXP1 AP005131.3 RTL8C ENSG00000225928 ITGA4 RN7SL107P ENSG00000230105 LOC105375358 ENSG00000256756 AC007620.2 RN7SL203P OSGEP CEP295 ENSG00000224465 RBP1 LIPI AC011352.3 LINC00971 GLE1
GJB2 C1orf53 AC012435.3 TLCD4 LINC01951 ASB8 SNORD45C ENSG00000233613 ENSG00000231566 MCCC1 TRIM56 GLT1D1 AF107885.2 AC106858.1 RPL15 ENSG00000267713 GP9 NMUR1 MGAT3 LINC01337 ABHD10 ENSG00000273736 TIMP3 AC093879.2 ENSG00000268533
STRN3 SRSF1 ENSG00000253380 AC084030.1 ENSG00000273088 RNU6-883P RNU6-188P TRPV6 OSTCP1 RPS25P7 USP8 LIX1 GPR141BP WIZ BEGAIN PKD2L2 DDX55 ENSG00000233575 RPL22P7 PDE4DIP FBXL3 ZSCAN12 TNNI1 KRABD4 FTOP1
SDHAP1 ENSG00000254879 ENSG00000283162 ENSG00000226981 JOSD2 KMT5A PGRMC2 ENSG00000262140 SSTR5 LINC00885 KDELR2 KCNK5 SEC16A RPSAP65 MGARP MTHFD2 LYPD5 NUDT14 MGME1 HLA-J CAT ENSG00000251461 RNU7-88P ENSG00000260007 AP003717.1
WASHC4 ENSG00000249721 NXPE2 MIR5087 ENSG00000280148 LINC01782 GFER ENSG00000259650 KRTAP19-4 ENSG00000254976 ACOT1 LOC124900217 AC073957.1 ATF6-DT TSSK6 LINC01656 STON1 GATD1 PEX16 LINC02727 LOC105372705 UMODL1-AS1 AC025539.1 LINC01720 SF3B5
LINC01605 LOC100422334 ARSF GAMTP2 MIR4439 CETN3-AS1 NHP2 PYDC2 RNU6-832P ZFYVE19 MIR649 BX539320.1 ENSG00000273341 NMRK2 MIA AHDC1 ENSG00000205056 AL118558.3 DOCK6 RNU4-69P AC023906.3 AL139384.2 ENSG00000224505 RN7SL60P PTBP3
OGFOD1 AP003068.1 LINC01979 RAP1A CSNK1D RPS18 GPBP1L1 AC007996.1 ENSG00000268580 ENSG00000224897 CD247 AC022726.2 AL390816.1 AC008632.1 NUP58 SNRNP35 ENSG00000183674 ENSG00000251521 AL161756.1 CDR2L JAZF1 OR51A4 CCDC73 ASB10 AP003419.3
ENSG00000283620 MT-ND4L AC005537.1 RNU6-1313P ATN1 PLEKHH3 SST AL008635.1 BPNT1 AC122129.2 AC007656.2 RP2 RNU6-856P FSHB SLC35A5 ENSG00000227589 ENSG00000263709 ENSG00000243696 SETX HIP1 ENSG00000256633 MIR1972-2 ENSG00000283549 SPICE1 SMAD9
MAP3K4 ENSG00000226465 AL161734.1 OPCML-IT1 TIPIN TSNAX MIR6783 ZNF491 LOC100420899 LINC02404 ENSG00000253218 GABPB1 SEC1P AL355297.2 ENSG00000271318 NMT2 ENSG00000235512 SNORA40C LHFPL6 NR4A1AS ENSG00000279752 CAAP1 HNRNPLL ZNF585B B4GALT2
RPL7AP37 OLFML2A SLC25A15 ENSG00000234041 SCAT8 NTRK3 ZNF277 NFKBIE ENSG00000275839 VASN ENSG00000279572 MRPS30 ENSG00000251670 PURB ENSG00000264488 FUBP1 NME8 CNN3 MRPS7P1 AQP3 HS1BP3-IT1 SNORD88C ZBTB17 AL356488.2 RN7SKP236
RPSAP74 LINC01303 ENSG00000248682 ZNF10 NOPCHAP1 ZC3H12C SNORD115-46 PIEZO1 TEKT3 MFGE8 PCSK6 TCF4-AS1 LTA ENSG00000229862 CA5B OTOF ENSG00000283245 ENSG00000213303 ENSG00000272145 LINC02166 ABHD4 OSTCP3 FAM227B BCL9L ADAMTS7P1
RNF208 RN7SL39P LINC02470 EEF1AKMT2 SLC8B1 ENSG00000260170 ASB5 MIR2276 IL17A CD70 FAF1 Z99289.3 PCDHGA1 CASP10 ANGPTL1 ARHGEF18 UBXN8 RAD18 ABCA8 ENSG00000256643 AZGP1 LOC100422614 ZBTB44 CAVIN3 ACOT6
LOC105370460 RPS2P6 LMF1 S100P TSLIG3B UBE2R2 LINC00515 SCNN1B SLC67A2 CCDC62 JMJD7-PLA2G4B RAB3A RAD23B LINC02025 ZNF766 CAMK1 ZNF827 SAP18 ST6GALNAC3 CCAR2 MMP14 FTLP20 AC027279.1 ACLY SLCO1B1
SELENOH RNU5E-1 ASCL1 STEAP3 ERCC6L2-AS1 THBS3 AC008663.3 IFFO1 FBXO25 EPHB2 AL137796.1 LINC00941 ELOVL2-AS1 SDHAF4 SCAT1 AC107993.1 SERPINB11 SNAP23 LOC107985101 ENSG00000264860 PPA1 CS ENSG00000260924 ENSG00000279748 RPL13AP20
RNA5SP401 PTHLH OR10R1P RNU6-339P AC091151.1 ENSG00000232788 BMP6 AL163974.1 MTX2 ATG13 FLT3LG AL157700.1 AC092620.1 RASL10A ENSG00000253477 MAP3K12 ESM1 AC069209.1 AC121320.1 ENSG00000279083 CLNK PPP2R5A RABGAP1L MOB1A COPS8-DT
AC079766.1 SOX7 PHF8 NCBP2 ENSG00000250243 ENSG00000280388 ENSG00000234636 ENSG00000244513 CIB2 CENPW AL122125.1 GLP2R MBNL1-AS1 RPL7AP5 PDLIM4 NPIPB2 ENSG00000228293 AC027514.1 ENSG00000254906 DNAJC27-AS1 MRTFB MED28-DT ENSG00000239793 RN7SKP3 AC103591.3
CSN1S2AP NKILA DDX51 SP140L TBC1D2 LOC101928622 ABHD17A NTRAS STK31 ENSG00000258685 Z98200.1 SNORD72 ENSG00000268742 ZC2HC1B ENSG00000233868 SNHG25 IARS2 DNAH3 MCEE AC140847.1 ENSG00000265735 CPSF4 AL355112.1 LHPP PDE4DIPP6
EPS15-AS1 MARVELD3 C6orf120 KIAA0825 ENSG00000239519 POLRMTP2 WDR82 RNA5SP149 ENSG00000215210 NFIA-AS1 PCMTD2 CRIM1-DT CIBAR1 SERPINI1 CBFA2T2 IGHV7-27 ENSG00000251188 AC022784.6 LINC00908 TNS4 ENSG00000227857 ENSG00000243027 ENSG00000249735 SDC3 ITGA9-AS1
GPRASP2 RNU6-291P NEXN RNU6-1176P RNA5SP258 MIR762HG STK17B AL157937.1 AC132219.1 MANCR ZNF471 RPL21P17 RASSF3 LSM7 PEBP4-AS1 CCL5 TUBA1A SLC7A13 CTTNBP2NL RNY1P16 SNX27 TMEM53 ST6GAL2 AL162632.3 AL359636.2
TM4SF19-AS1 TSGA10 ERCC1 AC067750.1 PNN-AS1 TPPP3 ENSG00000267598 CYSLTR2 HTT SLC7A2-IT1 ITPR2 AC145423.3 ZC3H7B ENSG00000251244 ENSG00000231099 ENSG00000257624 CENPBD1P C1D SUMO2 AL589935.1 AC113146.1 JCHAIN AC079793.1 FYTTD1 PSD4
RAB31 ENSG00000270634 DDN ZNF271P ADAM19 MIR4734 DNM3-IT1 ZBTB33 LOC105375483 ENSG00000264176 MAST4 ENSG00000188459 RHBDD3 THBS2 F5 MTERF2 RSPH14 ARHGDIA YLPM1 ENSG00000279262 DCLRE1A CETN3 AC025857.2 ENSG00000255508 ENOPH1
CTSC CMC4 LYRM4 DDX41 SLU7 AC099313.1 ENSG00000261332 AL121992.2 SCYL3 ENSG00000279130 AC008551.1 MIR8058 ZNF592 AC093503.1 AFAP1 ENSG00000279190 ENSG00000225779 CCDC93 TRAJ52 SACK1E ATP6V1G3 ROS1 FAT3 ZNF92 ADAMTSL1
PEBP1 TPR FGD1 TFG SNX31 ZFP36L2 GALNT8 SNHG29 DERL2 SLC25A20 RABGEF1 IFT43 KCNK6 UBE2V1 TFRC SIRT2 IL17B ENSG00000227907 AL021153.1 GDNF CAPN7 AL109945.1 SCD RTL10 RNU1-34P
PA2G4 AC015468.3 RNU7-120P SNX2 H3C6 LAMA4 AC016738.1 STAP2 RING1 RTP5 NDUFA6-DT ENSG00000219627 AP000944.1 MIR548F5 CNTNAP3B ENSG00000212961 NAPG ENSG00000273674 CYP20A1 AL109935.1 CTCF RCE1 RNA5SP303 RMST WWC1
PLEKHM1P1 ABCC10 RNU7-179P ENSG00000227799 ENSG00000266774 SHOC1 ENSG00000233705 ZFAND1 DUOXA1 AC074327.1 ODAD2 RMRP SNRNP48 LMNTD1 APOBEC3G ATP10D RNA5SP257 QRSL1P1 IGHV3-42 MGAT2 ENSG00000277766 CDH24 OR2T32P ATG4C TSPAN7
ENSG00000232044 LINC02032 AC084018.1 LOC124900397 PROS1 CAB39 GOT2P3 ENSG00000229421 CDA HHEX KLC2 C3orf85 ENSG00000270084 LINC01985 CLEC4D ENSG00000240774 PIM2 STING1 CWF19L1 GAPDHP34 RNU4-92P AC006058.3 AC092296.4 SHROOM1 LINC02503
KCNE4 CHPT1 PALM2 ENSG00000230104 RNU1-82P CRYBB2 MIR609 DCAF1 ENSG00000213277 LOC102723604 LRRC42 ENSG00000279181 RN7SKP80 ATP6V0A4 GJD3 AC246785.3 LINC03062 IL6-AS1 ENSG00000283352 ENSG00000239622 CD34 CCN5 AC099508.1 COMMD8 MIR6774
ZNF211 RNU6-415P GPRC5A CST7 CLPTM1 H2BC5 COX7C ENSG00000254712 LINC01585 ENSG00000256552 ARHGAP20 ENSG00000267591 LOC100419701 ZNF562 FH SNRNP25 CDCA4P3 ZMAT5 KRIT1 DHTKD1 MTCYBP7 TSNAX-DT AC007673.1 ENSG00000270889 MIR3202-1
BUB1 GFI1 FANK1 ENSG00000251666 SLC60A2-DT ENSG00000229386 ENSG00000271853 LINC00973 MIR548G ENSG00000270980 LOC124900423 LINC02609 PGAP1 OR2M3 CTSL3P HBS1L MYH11 HOXB6 ENSG00000271377 AC034234.1 AL691420.1 SNORD115-13 BAD ENSG00000253195 RN7SL149P
AMBRA1 ENSG00000231770 LINC01805 ENSG00000235857 PMS2P7 GDF7 AL354892.2 CAND2 FASTK ZNF213 SUGP2 SPRY1 ENSG00000267340 ENSG00000274760 TADA2B TNFRSF10B-AS1 LOC124900535 LOC105375523 EIF2S3 LOC100420775 ENSG00000279673 DHH-AS1 ENSG00000270729 LINC00685 AC106895.1
ENSG00000250339 RTKN CAMSAP3 OST4 RN7SL693P RNU7-60P ENSG00000258159 TNFSF9 SCARF2 FLNB CERS5 RABL3 ENSG00000248375 BIRC6 AL606760.2 LINC02389 LOC105370777 RPL17P12 PERP YTHDF1 GPR171 ENSG00000265257 AC005520.5 APMAP LINC00629
NPHP3-AS1 LOC102723690 NUP50-DT ENSG00000255726 GRK5 MIR194-2HG RPL21P19 ZFP82 MLST8 PKNOX1 ENSG00000270332 LINC02667 NUSAP1 KIF18A EIF2B3 ITGB8-AS1 PEX39 ERI2 ENSG00000235354 DRC5 ENSG00000279992 ZNF160 MIR1915 AC107976.1 ENSG00000227492
LOC101929657 GNA13 CEACAM1 BRWD1 SHISA7 KIF3C ABCA13 ENSG00000232098 ENSG00000279412 RNF44 ZNF318 RPL27AP2 ARF5 TRAPPC5 NDUFS5 AC108463.3 ENSG00000273472 DPY19L2P4 AC114271.1 TEN1 GTF2H3 PARM1-AS1 ENSG00000282995 ENSG00000259450 MIR4767
LINC00968 MTCO1P51 LINC01487 ICA1 ENSG00000233858 AC109597.2 LINC00240 ENSG00000277948 AP3D1 LHX6 UTP14C SLC35E3 ENSG00000228175 SNORA37 OPN5 AMZ1 ENSG00000224563 RNU6-658P ENSG00000213568 AL049874.3 LINC00254 ALG12 ACSL5 VTI1A CHMP3
NAPEPLD NDUFB2-AS1 LMBR1 ZNF524 CLDN15 ZPBP ENSG00000271180 RDH5 MIR3651 LOC105375743 TRPM3 LIN9 ENSG00000225329 PCSK2 HDAC10 LINC02003 CFAP263 CELF4 RBKS MDH1B ENSG00000255236 ENSG00000249599 ATXN7L1 ENSG00000226519 SPARC
CTNNBL1 GGA3 ZFP91 ENSG00000213131 ENSG00000264431 LINC01444 EMX1 ENSG00000262660 PXMP4 ENSG00000258924 POPDC3 FAM41C LOC100420321 PLLP ENSG00000275339 ENSG00000248288 TUT4 PAQR5-DT USE1 AC141002.1 GPR63 RNY4P20 CNTLN NES DYNC1LI2-DT
ENSG00000239911 ENSG00000229388 HOXA11-AS RNF14P2 FANCI CCNDBP1 ZNF835 AC007991.3 FRRS1L ENSG00000230501 DNAAF3-AS1 GPR108 KANSL2 AC083880.1 IGKV1-27 AC093607.1 PSD2 ADGRG6 MESP2 MYH16 LINC02431 SQOR UBAP1L MR1 SEMA3A
APPL1 HOXD8 UROS CNOT12 PROSER3 LOC124906381 ENSG00000267594 LOC124900526 IGHV3-38 LINC00632 ENSG00000253516 AC025822.2 CAPN2 IRF2BP1 SETD1B PCBP3 ENSG00000239873 ENSG00000273297 LRRC15 TCAP CCDC18 TBCCD1 LOC729998 ELOF1 SELENOM
PYM1 LINC02317 LTC4S GTF2H4 FLJ46284 MIR4483 EMC1-AS1 ENSG00000223847 PATL2 ENSG00000279695 ENSG00000267463 INHBA-AS1 TMEM130 ENSG00000269941 HNRNPR ARF6 PRKAR1B BSN-DT ENSG00000239559 TLE1 ENSG00000258565 SNAP29 AC027020.2 SCNN1A EEF1D
STXBP5-AS1 AL356740.1 UTP18 ENSG00000267642 UPF3B CCDC177 AC009686.2 ENSG00000268379 MRPS9-AS2 CFAP184-OT1 MAFG TSPAN11 ENSG00000266824 ELMO2 KCNJ2 VTRNA3-1P ENSG00000260908 PNPT1 LINC01607 SUV39H2 RYR3 ENSG00000260905 AL136172.1 DECR1 TECRL
HSP90AA1 LINC03050 AC020558.2 CYB561D1 LINC01217 CDK15 ZNF124 ACOXL-AS1 YPEL2 HNRNPA1P49 STX6 LINC02932 AL450423.1 GLS2 ENSG00000228056 PPP1R3B-AS1 CEACAM21 ITGB3 DUSP1 SLX4IP SLC37A1 AC080013.6 ZNF106 XPR1 ENSG00000223612
GALC TCERG1 OR52J3 GTF3C6 FNBP1L AC026462.4 PTPRD-DT ANGEL1 ENSG00000223721 AZU1 ENSG00000214788 OTOP2 ENSG00000260910 CAPZA2 FALEC RBFOX2 RPL34P24 SNX20 AC131211.1 AC136475.3 STAG1-DT LRRC37A16P ENSG00000248903 MTHFD1L ENSG00000213772
VCF2 TIMM44 BHMT2 AL158147.1 SRCAP-AS1 ERICH6B GSTP1 MAP7D3 SLC44A2 ATXN1 LOC100533667 OAT MED29 PARP4P3 EPS15 CDC42BPB ENSG00000219703 AC009065.7 PCED1B ENSG00000263307 ENSG00000229431 RPS18P13 ENSG00000233117 FAM78B CDH20
RNU6-971P ZDHHC8 AC013248.1 ENSG00000260702 DEDD CD28 PREPL ADGRL2 THTPA AC009054.2 SVOP ENSG00000254670 CLDND1-AS1 RPS29P19 MEMO1P4 UMLILO LINC00488 NCOA5 COQ5 BACE2 GREP1 OR5AR1 LINC01249 ENSG00000232576 KCNIP1-AS1
API5 RNU6-1211P GNB3 ENSG00000265982 GAS7 ENSG00000272989 PPP2R2D S100A4 ENSG00000255270 RNU6-863P LOC105376654 AL138767.1 PKN3 ENSG00000229365 EPHA1-AS1 SHISAL2B AL136115.1 PCYOX1 TNC SLC29A1 ATMIN TRAPPC3 LOC100422587 RPL34P23 POLR2G
GUCY1A1 RPL7AP81 WWTR1 GJA3 PROSER1 NFATC2IP MIR1183 FOXJ1 AC107398.2 THAP4 MMADHC AC243585.2 LINC01581 JAG1 PROSER2-AS1 OR8H3 RPL5P11 AC005618.1 MRPS12 ADGB-DT AC011445.1 AC003681.1 COX7CP4 ENSG00000241162 RPS5P5
AC008708.1 AL138762.1 SLC44A3 AVPR1B-DT SLC35B1 GATM MTRFR HNRNPA3P14 RNASE11-AS1 NDUFS7 CYP4F2 SLC16A11 ENSG00000279617 UBE2F-SCLY MIR3144 OR2W5P PITRM1 GPR42 ENSG00000228460 HAUS4 CAMK2B GAPDHP56 MAP4K1-AS1 RPS18P1 RNVU1-26
AC008011.2 ZNF252P SNX15 RGS4 PPARA NUTF2 ENSG00000237428 WDR5 ENSG00000205622 H2AJ ENSG00000233871 AC090517.2 CSF2RB AXDND1 ARMC1 AC126178.1 LOC101927609 ADAMTS10 B3GAT3 ZNF266 RN7SKP34 MIR6739 GABRR3 TTPAL NDUFB8
LOC124904975 ARHGEF2-AS2 GEMIN2 SCIMP AC020658.2 ENSG00000224167 AC015563.2 RNF170 GATA4 LINC00877 ENSG00000240328 RNU6-263P HES6 AC007029.1 IQCN ENSG00000234967 RNU4-1 ENSG00000259699 CCL4 AC006238.1 ADAM33 ENSG00000268614 ADGRD2 ENSG00000249357 AC010907.1
ASTE1 ENSG00000251591 APOLD1 ENSG00000260729 ENSG00000226016 RNA5SP76 SKIC2 KRT35 IGKV1-9 FAM86HP SEMA3E GRN ENSG00000231207 AC016745.2 LOC124902076 MIR760 ENSG00000246596 FKBP4 AC114730.1 ENSG00000263551 KCNJ6 ZC4H2 AC023043.4 RNA5SP483 LINC03129
KICS2 ENSG00000198857 ATG101 FKTN-AS1 ENSG00000248647 ZFAS1 JMJD8 CCDC190 AC111194.1 AL646090.1 RALGAPA2 GNAS ZNF394 UTP25 MICB LINC02408 LRRC10 LINC02321 ENSG00000237645 TRPC2 YES1 ITGBL1 ENSG00000244668 MIR635 PLP2
TANC1 WDR43 SCAF1 AL672277.1 ENSG00000229744 TESK2 APLP2 MIR34C AC009118.2 VN1R11P ITPKB-IT1 DRAM1 ENSG00000227540 AC005323.1 MIR7158 TBCB MIR548AL GLTP SNORA17B RNU2-69P ARGLU1 TLCD3A POLRMT ANKS1B KLF2-DT
ENSG00000228548 ERCC6L2 FAHD2B CORO1B ENSG00000226200 ACTL6B NXPH1 PAOX ENSG00000223503 ENSG00000259301 RNU1-80P RNU6-1066P ASCC2 IGF2 OR5T2 OR4C14P RNF31 EAF1 BABAM1 MB21D2 DNM1L GFI1B TLCD3B NUP133 CCDC12
RABGAP1 SLC29A2 LYPD1 RPS5 CD276 MIR4676 CCNE2 EIF2B4 EXD2 AL390816.2 LOC100422633 NELFB TPD52L2 MRPL53 PPP2R2C ENSG00000279901 NXPH4 AC068880.3 MIR4539 BDKRB2 LARGE2 AC091180.3 EMILIN1 FBRS DDX55P1
WEE1 AC115618.1 SLC12A6 NPPB GTF2H5 ENSG00000269549 IL2RB MIR595 FGF13-AS1 KLHL11 ENSG00000268858 AC069185.1 ADAMTSL2 HMGN1P31 LINC01549 PIERCE1 LAMB3 ZNF345 USP41P NDUFA1 IDNK LOC101927608 SCG5 MIR6754 GBF1
ENSG00000253390 ENSG00000267604 RNA5SP122 LIMD1 NAMPT AC243773.2 B3GALT5 KLHL6-AS1 AC117386.2 AC138811.1 FBXO17 ENSG00000253991 SELENOF KATNAL1 TUBB EPB41L4A-DT ABCC4 PGAM1P1 JPT1 MIR548X ENSG00000271369 RAB7A ENSG00000270702 STX5-DT ARHGEF4
KLHL25 ANKRD55 AC096558.2 ZNF672 AC005779.2 IGLVV-66 BTN1A1 LINC00308 INHBE PPP1R35 ENSG00000278029 LOC107984377 RSPO1 AC027698.1 BMI1P1 PET100 ENSG00000213461 LINC02424 LINC01973 ENSG00000280958 RNA5SP147 SLC38A12 PARVA UGT2B11-AS1 AC026786.2
MUC21 PEAK3 POGZ MRPS6 TPTE2 ENSG00000272888 CCNY FMNL2 DSCAM ENSG00000249745 TMEM187 ENSG00000255213 DGKQ ENSG00000271333 HEY1 TM7SF2 LINC01592 ENSG00000249572 CTDSP1 ENSG00000282840 SLC25A35 TANGO6 FAM86C1P TBL1XR1 ENSG00000218428
AC026401.1 AC090527.3 SNORA70C RNU6-1308P IGLV2-18 TTLL1 TJP1 RFX2-AS1 DLX5 MFSD2A FBXW5 LSM4 FGF22 MIR6759 AL021578.1 FBN2 ST7-AS1 PCBP1 SNORD95 HAUS6 DLGAP3 SRD5A3-AS1 AC096536.2 ENSG00000243300 TUBGCP3
ERCC2 NQO1-AS1 TAF9B TFAP4 AC026950.2 ENSG00000261202 OTOG ATP1B1 ELAC2 GOLGA5 AC051619.7 ENSG00000237021 CSH2 G2E3-AS1 MIR4716 HOXC10 VPS13A LMO7-AS1 MIR493 TMCC3 MGAT4D MT1X MARCO C10orf95 ENSG00000279474
DDOST WDR91 PCBP1-AS1 ENSG00000261645 EDRF1 AC018442.2 FGF12-AS3 LINC00967 RNA5SP379 ENSG00000279035 ENSG00000272057 GDE1 ENSG00000259632 SETD6 CWH43 AC019193.2 AC048383.1 GNG11 KREMEN2 RPA1 POLR2L MAP3K9-DT AL645465.1 ENSG00000204422 SLC17A4
ENSG00000228807 MIR3120 VGLL4 EIF1AD GRIA4 AC007638.1 ENSG00000270541 OR51V1 KC877392.1 RNU6ATAC2P AC006547.3 ZNF467 ENSG00000260782 ZNF239 DCTD CDCA7L CACNA2D4 METTL14 CFAP119 FTH1 DDX12B UNC5A ZNF687 UEVLD GNL3L
AC015912.1 MANBAL LINC01360 ANKZF1 CLLU1 SLC37A2 SAMD3 RPL23AP51 CASP8AP2 CAMLG LINC02987 SNX16 TMEM265 RNU6-639P LINC01007 ENSG00000279522 ENSG00000267799 LOC100420658 CUL2 AC104365.2 TRAJ38 MAGED1 RPL21P74 AC019211.1 SLC22A31
DPP3 LOC124904542 ENSG00000228415 XBP1 ENSG00000278013 ENSG00000275944 TP53AIP1 SLC2A9 LSM8 DOCK4 RAB6B MGAT4A ENSG00000243915 BMP2K RPL36AP35 FAM131B-AS2 TULP1 ENSG00000225521 SNORD58B NFKBID ENSG00000223544 AP001596.1 FAABTP MFHAS1 OR2AP1
ANGPTL8 TMEM121B ENSG00000241975 LOC101927708 INTS3 ENSG00000218672 BIRC5 ENSG00000229947 ANKRD55-AS1 COQ6 GPR21 NFKBIL1 MTCO2P17 LINC01776 ISOC2 EMC8 SRPX OR2H4P STUM MIR6833 TRNAU1AP ADARB1 PREX2 AC253576.2 IDH3A
ZFHX4 ENSG00000233304 LSM14A NDUFS6 LBX2 AC053503.4 ENSG00000232931 XPO7 HYPK EPN3 ATF4 GNL2 ENSG00000279667 ENSG00000280776 ENSG00000270330 AL078605.1 AL358072.1 TIAM1 LOC124902629 STS HLA-DPA1 TP53I11 ANGPT1 AC016598.1 ENSG00000249259
MOB4 GNAT1 AC079907.1 ARHGAP9 ARC IL11 AC011899.3 STMND1 AC107021.2 LIPC DDX10P1 LOC124904117 Z93241.1 GMPPB IFI44 CTNNAL1 MANSC1 RNU6-1073P OR52M2P ENSG00000279473 FEM1AP2 RPL34P3 RNU6-431P SH3GLB2 LIMS1-AS1
OR2B11 RPS7P7 OR5P1P INSC SH3TC1 ZNF653 SLC4A1AP MAP1LC3A GALNT13 LOC124900306 ENSG00000254380 IQUB ZBTB37 LEO1 CEP192P1 PFKFB2 AC121338.1 GEMIN4 ENSG00000224188 ENSG00000243993 SEC23B RBM10 RHOBTB2 ZNF726 LONP2
PPP1R8 STX18 ENSG00000235237 NECTIN1-AS1 GNG5 MT1JP SNORD87 NXF3 ENTR1 RIPPLY3 ENSG00000259474 APP-DT MBD3L1 F11R FAM53B DR1 PCMTD1 GPR151 LINC00561 ANKIB1 RNU7-7P PLPP5 VWF PARP3 CMTM1
TMEM150C ENSG00000232542 FAM50B C11orf96 TXLNB ARHGEF40 ENSG00000257191 ENSG00000259544 ENSG00000281348 TOMM34 TXNRD1 LOC124901449 CEACAM16 AL359232.1 MIR32 ENSG00000278665 AL354936.1 GTF3C3 IMMP1L RNU6-574P ENSG00000265298 AL592114.3 AC015802.4 PLEKHB2P1 PAK1IP1
ENSG00000253198 ENSG00000280649 MIR3665 PABPC5-AS1 JMJD7 IL20RA CCN4 LINC01586 EGR4 FLRT2 FCHSD1 AL353600.1 APOBEC3H PRH1 CACNA1G CHCHD1 MIR601 CDC42EP1 ZNF668 PAK4 MRPS21 CYP4A27P SYNGR2 VPS52 ENSG00000279587
FZD3 NEIL2 AC004837.3 GAMT BCS1L ENSG00000267348 CFAP43 MYH10 SLC10A3 CTBP1-AS DCP2 GPC5 DKC1 PICSAR KCNAB1-AS1 TBCK ENSG00000222397 TIMM23B GRK3-AS1 AC093599.1 ENSG00000176007 ENSG00000233695 RN7SL116P ZNF132 IGLC7
TJAP1 RNU12 CHLSN SNORD38A CDC5L MIR6853 CIMIP5 RHBDL2 LYSET ASAP1 ENSG00000247373 LMO3 SRPRB SYNJ1 SIPA1L1-AS1 TRPV1 SREBF1 LINC01535 CCBE1 MAGI3 ENSG00000235045 SERAC1 RDH11 OSBP2 CACNG6
GTF2IP11 ENSG00000234382 OR4P4 ZNF473 SYS1-DBNDD2 AC008737.3 SERPINH1 JADE1 AC009269.5 CSNK1G2-AS1 ENSG00000225406 LINC01890 RN7SKP244 ZNF713 RPL4P1 FRG1BP DCTPP1 LPAR3 KANSL1 FLG2 IGHV4-30-2 JAKMIP1 ENSG00000227671 EPC1-AS1 MGA
ENSG00000280193 PRSS27 AC021549.1 RNU6-940P TYW5 C2orf48 ENSG00000234283 ZNF441 AMZ2P1 CLMAT3 ADGRA1 MIR301B SNORD14A LOC100288416 ENSG00000269307 ILF3-DT LINC01134 LMO7 SLC25A51 P3H1 CNKSR3 SLC25A27 TMEM11-DT MIPOL1 MAPK13
CCR1 ENSG00000226801 ENSG00000233644 PSMD14-DT ADRA2A LINC00960 ENSG00000240934 RNF185 RNA5SP21 TKFC RPP25 SP100 ENSG00000259532 ENSG00000253410 AC013549.3 CHURC1 ENSG00000175170 COL9A2 ZNF783 EEF1A1P36 CEP135 ENSG00000279363 ENSG00000228015 FBXO24 ENSG00000279531
ZNF486 ARHGAP8 PPP1R37 ENSG00000271370 MIR4733 MAD2L1BP ENSG00000278587 TAFA5 ENSG00000259372 POFUT1 ADNP-AS1 STAT1 SPINT1 KLHL13 ENSG00000279221 RNU6-27P AC010999.1 HPCAL4 ENSG00000257808 VPS13B-DT NOVA1 FOXB1 MIR4999 STAMBP MIR5681A
BTAF1 AC105094.1 SLC25A18 RPRD1A ISLR2-AS1 PSPC1 RPL18P3 AC062015.1 CFAP206 GCOM1 ENSG00000274823 EFEMP1 ENSG00000254824 ENSG00000272086 MIR3178 NAB1 GLB1L WNT3 FCRLA AC120042.3 NUTM1 COA1 DEFA6 ENSG00000150526 PABPC1L
RNU6-649P ENSG00000237980 ZNF286A H2BC9 AC091769.2 ENSG00000260249 ENSG00000223799 CTB-30L5.1 UBE4A ENSG00000279660 MT-TV CYP4V2 AF111169.1 GOLGA3 PARD3B ENSG00000269054 RNA5SP466 ENSG00000272752 ENSG00000263482 AC135782.2 THAP3 RN7SL369P MIR133A1HG SPATA18 AC136475.9
LRPPRC CTNNA2 ARIH1 PIK3CD AL035701.1 LOC124900430 CFAP184 UNC45A ENSG00000273142 CAPRIN1 FAM133B ENSG00000240919 ENSG00000236816 TRPC6P10 BCL2L15 HCCS THRB AC087623.3 TCTA ATF2 CBX5 ENSG00000271361 ENSG00000279708 BHLHE40 ATXN7L3
APLN QPCTL ENSG00000232089 LYL1 HYMAI ENSG00000249334 CLPTM1LP1 RPL15P9 METTL25B ZBTB8A DGUOK-AS1 HPSE2 ANAPC11 LOC124901859 ENSG00000254080 ENSG00000224611 RNU7-28P C1QTNF6 CD79B RASL11B CCSER2 ZNF584 PRKG2 ENSG00000229228 RPL36AP14
ENSG00000256646 AC006449.6 LRRC56 RN7SL338P OTUB2 RPL6P6 LOC105371789 ENSG00000279155 ZNF512B RPL17P22 FBXL6 RNU2-52P ENSG00000260584 RPSAP47 ENSG00000279198 CNOT4 COG4 PIRAT1 GRAP MIPEPP3 ENSG00000260658 BTG3 CRYBA2 TRDMT1 KLHL2
ENSG00000280607 ZNF833P HP AMD1P1 ENSG00000256966 ENSG00000260990 EPHA1 ASS1P12 RPGRIP1 POM121L2 MTATP6P19 ENSG00000272645 AC104411.1 SNORD116-25 LTBP4 ACACA AC010761.5 CD58 LRRC8C ENSG00000237298 CFAP44 ENSG00000213187 ENSG00000202360 MSC-AS1 U2AF1
MIGA1 ENSG00000267102 H2AZ1 TNFRSF13B C7orf57 ENSG00000233270 SIAH1 SPATA31G1 LINC02496 ENSG00000203321 ENSG00000279218 OR5P2 AL662791.1 NAT10 PTOV1 MIR3621 STYXL2 IL6R-AS1 EID2B ENSG00000259155 AC011731.1 ENSG00000260836 ENSG00000249014 FAM187B ENSG00000205488
ENSG00000256083 ENSG00000188280 AC009120.2 YIF1B AL358334.1 MIR199A1 MYO7B FMNL3 ENSG00000263369 ENSG00000228935 MDP1 SLC10A7 IL2RG IFITM3 CLN8-AS1 PCOTH ENSG00000258728 ENSG00000257087 AC010525.1 ENSG00000251675 TBC1D15 C2-AS1 ENSG00000236118 RETREG3 ENSG00000226420
ENSG00000231310 NT5DC4 LRRC47 ENSG00000241777 AL731555.1 RPS4XP16 NTRK3-AS1 AL449423.1 AC110285.2 PGAP6 UQCC6 ASIC1 ANKFN1 CISD3 Z82202.1 ENSG00000251308 ENSG00000248117 TRBV6-1 BTN2A1 TMEM89 AC092675.1 C9orf85 AC011891.2 NSUN5 AC117383.1
ZNF398 SMPD2 MAPK8 RN7SL124P MYO16 CAPN12 MIR616 ELAC1 ZNF438 USP21 ENSG00000230119 R3HCC1 CDC16 ABCG1 ENSG00000280086 ENSG00000273677 N4BP2 AL645608.1 PPP3CB-AS1 GABRB3 PDCD7 AC105150.1 MIR4263 ETS1 DPP9
MIR4669 CTF1 LMX1B-DT HOXB8 ENSG00000228098 SNAP47 ENSG00000253669 EYA3 SLC24A1 PGM2 MORN5 CD209 TMEM61 MIR3681 RNY1 CYP27A1 CCDC154 IL27RA SYTL2 LBR CD200R1 THAP2 RBFOX3 AC078962.2 ENSG00000229107
JHY TRAJ37 YIPF1 LOC105378333 AC127024.2 SH2D7 RPS24 AMER2 SEPTIN6 MAPK8IP3 RPL3 RTN4RL1-AS1 TNFRSF19 SUGT1P1 ENSG00000234832 LPAR5 SEC61G-DT TUBAP11 CHKB-CPT1B HINT3 AC005785.1 LOC100421842 MIR1537 GOLM2 RAC1P7
CBX8 LINC02412 CAPZA3 PLA2G10P1 GPRC5D SRXN1 LINC01639 UBAP2L RPL17P45 AP001025.1 RPSAP17 AC027682.4 LDLRAD4 CARF WARS1 IFNE MRPL22P1 KLF3 MIR6769B AC005972.3 ENSG00000237620 TMEM94 SNORD52 EIF2D NEB
AC078778.1 ENSG00000201308 ZNF677 LRRIQ3 ENSG00000218459 ENSG00000234690 RNU6-988P KHDRBS1 SLC30A6P1 AC080078.1 ENSG00000266575 TERF2 UBR7 RPS7P11 SNHG1 UBE3A L3MBTL4 AC025437.1 AP3S1P1 AC005912.2 ENSG00000250385 ENSG00000233806 LAT FOLH1 RPL7AP35
LOC124900457 SCO1 CSRNP2 IQCH HLA-DRA GAS1 PRX COSMOC RNU6-794P ABHD8 RN7SL210P AJ003147.2 LOC102724511 AP2A2 PRELID3A NMS PJA2 DNAAF2 AL022318.1 CSTP2 ATP2B2 CCNJ TRAC NUDT19 CLDN7
TBCEL ENSG00000253312 ENSG00000108442 IGHV3-22 FMN2 ILF2P1 AL592430.2 ENSG00000233937 ENSG00000261863 MIR597 C1orf220 AP2M1 KRTAP10-3 ENSG00000242147 ENSG00000269546 SNORD70 AC009152.1 ENSG00000279382 DNAJA1P4 AC012313.9 MIR1245A LOC105376292 ENSG00000249433 ZNF286B MDFIC
ENSG00000274295 MRPS14 ENSG00000229497 MAP1B ENSG00000279632 FAM120C TEDC2-AS1 ENSG00000271784 LOC105375448 FAM230I RELL1 KCTD21-AS1 PSME2P5 MEST TRNT1 HS1BP3 DHX16 DCAKD CSRP2 LINC01775 ENSG00000228335 RN7SL375P ISG15 UGT1A6 Z94721.1
AC100830.3 APOC2 SOX9 AP000892.1 GALNTL6 TMEM106B TLNRD1 PVR LAMTOR5-AS1 HKDC1 MIR4637 AP005062.1 POU2AF2 LINC00911 TMEM86A RNU6-306P AC006076.1 TMEM244 BICDL1 RN7SL564P CCDC43 AL391497.1 TM4SF1-AS1 KIAA1671 ENSG00000246575
MIR4277 EIPR1 EMILIN2 LINC01108 AKAP8L ENSG00000259195 CWC25 LINC00243 AC012307.1 LINC00615 ENSG00000267191 AC015909.3 SPDYC COX19 CSF2 PPP3CA-DT RNF34 FAM135A-AS1 AC090948.3 ENSG00000230138 ENSG00000279601 ENSG00000174495 CLASP2 ENSG00000255018 NMD3
